Organism: Homo sapiens
Source: Harmonizome dataset GO Molecular Function Annotations 2025
Set type: molecular function
Association: gene-molecular function associations from curated gene annotations
Measurement: association by literature curation

Genes (101):
- AKAP8 (A-kinase anchoring protein 8)
- AKAP8L (A-kinase anchoring protein 8 like)
- ANKRA2 (ankyrin repeat family A member 2)
- ANKRD1 (ankyrin repeat domain 1)
- BCL3 (BCL3 transcription coactivator)
- BCOR (BCL6 corepressor)
- BEX4 (brain expressed X-linked 4)
- BHLHE41 (basic helix-loop-helix family member e41)
- BLTP3A (bridge-like lipid transfer protein family member 3A)
- BRMS1L (BRMS1 like transcriptional repressor)
- CAMTA2 (calmodulin binding transcription activator 2)
- CCND1 (cyclin D1)
- CHD4 (chromodomain helicase DNA binding protein 4)
- CIRSR (corepressor of RBPJ and splicing regulator)
- DACT1 (dishevelled binding antagonist of beta catenin 1)
- DAND5 (DAN domain BMP antagonist family member 5)
- DHX36 (DEAH-box helicase 36)
- FOXP3 (forkhead box P3)
- GCM1 (GCM transcription factor 1)
- GLI3 (GLI family zinc finger 3)
- GMNN (geminin DNA replication inhibitor)
- H1-4 (H1.4 linker histone, cluster member)
- H1-5 (H1.5 linker histone, cluster member)
- HDAC1 (histone deacetylase 1)
- HDAC10 (histone deacetylase 10)
- HDAC2 (histone deacetylase 2)
- HDAC3 (histone deacetylase 3)
- HDAC4 (histone deacetylase 4)
- HDAC5 (histone deacetylase 5)
- HDAC6 (histone deacetylase 6)
- HDAC9 (histone deacetylase 9)
- HEY2 (hes related family bHLH transcription factor with YRPW motif 2)
- HIC1 (HIC ZBTB transcriptional repressor 1)
- HOXA10 (homeobox A10)
- HSP90AA1 (heat shock protein 90 alpha family class A member 1)
- HSP90AB1 (heat shock protein 90 alpha family class B member 1)
- HSPA1A (heat shock protein family A (Hsp70) member 1A)
- HSPA1B (heat shock protein family A (Hsp70) member 1B)
- IKZF3 (IKAROS family zinc finger 3)
- INSM1 (INSM transcriptional repressor 1)
- KAT2A (lysine acetyltransferase 2A)
- KAT2B (lysine acetyltransferase 2B)
- KCTD21 (potassium channel tetramerization domain containing 21)
- KPNA2 (karyopherin subunit alpha 2)
- LCOR (ligand dependent nuclear receptor corepressor)
- LEF1 (lymphoid enhancer binding factor 1)
- LOC102724023 (glutamine amidotransferase class 1 domain containing 3B)
- MAGEA1 (MAGE family member A1)
- MAGEA10 (MAGE family member A10)
- MAGEA11 (MAGE family member A11)
- MAGEA12 (MAGE family member A12)
- MAGEA2 (MAGE family member A2)
- MAGEA3 (MAGE family member A3)
- MAGEA4 (MAGE family member A4)
- MAGEA6 (MAGE family member A6)
- MAGEA8 (MAGE family member A8)
- MAGEA9 (MAGE family member A9)
- MAPK8 (mitogen-activated protein kinase 8)
- MEF2A (myocyte enhancer factor 2A)
- MEF2B (myocyte enhancer factor 2B)
- MEF2C (myocyte enhancer factor 2C)
- MEF2D (myocyte enhancer factor 2D)
- MIER1 (MIER1 transcriptional regulator)
- MIER2 (MIER family member 2)
- MIER3 (MIER family member 3)
- MTA1 (metastasis associated 1)
- MTA2 (metastasis associated 1 family member 2)
- MTA3 (metastasis associated 1 family member 3)
- NACC1 (nucleus accumbens associated 1)
- NACC2 (NACC family member 2)
- NCOR1 (nuclear receptor corepressor 1)
- NCOR2 (nuclear receptor corepressor 2)
- NIPBL (NIPBL cohesin loading factor)
- NKX3-1 (NK3 homeobox 1)
- NUDT21 (nudix hydrolase 21)
- PHB1 (prohibitin 1)
- PHF6 (PHD finger protein 6)
- PKN1 (protein kinase N1)
- PKN2 (protein kinase N2)
- PRKN (parkin RBR E3 ubiquitin protein ligase)
- RAD9A (RAD9 checkpoint clamp component A)
- RBBP4 (RB binding protein 4, chromatin remodeling factor)
- RELA (RELA proto-oncogene, NF-kB subunit)
- SATB2 (SATB homeobox 2)
- SFPQ (splicing factor proline and glutamine rich)
- SIRT2 (sirtuin 2)
- SMG5 (SMG5 nonsense mediated mRNA decay factor)
- SMYD4 (SET and MYND domain containing 4)
- SP2 (Sp2 transcription factor)
- SPI1 (Spi-1 proto-oncogene)
- SUDS3 (SIN3A corepressor complex component SDS3)
- TAL1 (TAL bHLH transcription factor 1, erythroid differentiation factor)
- TFAP4 (transcription factor AP-4)
- THAP7 (THAP domain containing 7)
- TP53 (tumor protein p53)
- TRAF6 (TNF receptor associated factor 6)
- TWIST1 (twist family bHLH transcription factor 1)
- USF1 (upstream transcription factor 1)
- YWHAB (tyrosine 3-monooxygenase/tryptophan 5-monooxygenase activation protein beta)
- YWHAE (tyrosine 3-monooxygenase/tryptophan 5-monooxygenase activation protein epsilon)
- ZMYND15 (zinc finger MYND-type containing 15)

Gene list: histone deacetylase binding
Interacting selectively and non-covalently with the enzyme histone deacetylase. (Gene Ontology, GO_0042826)
Link: http://amigo.geneontology.org/amigo/term/GO:0042826
